# PMC11952327-media-1.pdf-3-INSM2_INSM2

Organism: Homo sapiens
Source: Harmonizome dataset Rummagene Transcription Factor Associations 2026
Set type: transcription factor
Association: gene-transcription factor associations from automated text-mining of biomedical literature
Measurement: association by text-mining

Genes (28):
KIAA1614, KCNK12, ABHD8, MXD1, PSPN, ZNF503, H4C8, CHGA, RCBTB2, ZNF547, H2BC26, H2BC12, CDKN1A, FERMT3, SYT4, ANKRD1, RRH, BNIPL, HSPA1B, FOXD4L3, PARD6A, GRM2, FCGBP, LRRN4CL, SERTAD1,
SH2D3C, DTX3L, AKAP3

Study: PMC11952327
